# globoside metabolic process

Organism: Mus musculus
Source: Gene Ontology annotations
Aspect: biological process
Evidence codes: ISS sequence or structural similarity

The chemical reactions and pathways involving globosides, globotetraosylceramides, ceramides containing a core structure of GalNAc-beta-(1->3)-Gal-alpha-(1->4)-Glc(I). Globosides are the major neutral glycosphingolipid in normal kidneys and erythrocytes.

Genes annotated directly (1):
- Gbgt1 (globoside alpha-1,3-N-acetylgalactosaminyltransferase 1): involved in, ISS

Further genes annotated to more specific terms (3):
St3gal2, Plekha8, A4galt

Identifier: GO:0001575
Synonyms: globoside metabolism
Parent terms: is a glycosphingolipid metabolic process
Child terms with annotated genes: globoside biosynthetic process (3)
